deoxyribonucleotide biosynthetic process
Aspergillus nidulans FGSC A4, Gene Ontology annotations

The chemical reactions and pathways resulting in the formation of a deoxyribonucleotide, a compound consisting of deoxyribonucleoside (a base linked to a deoxyribose sugar) esterified with a phosphate group at either the 3' or 5'-hydroxyl group of the sugar.

Identifier: GO:0009263
Synonyms: deoxyribonucleotide anabolism; deoxyribonucleotide biosynthesis; deoxyribonucleotide formation; deoxyribonucleotide synthesis
Parent terms: is a biosynthetic process; is a deoxyribonucleotide metabolic process
Aspect: biological process
Evidence codes: IBA biological aspect of ancestor; IEA electronic annotation

Genes annotated directly (2):
- ANIA_04380 (ribonucleotide-diphosphate reductase subunit rnsA): involved in, IBA; IEA
- ANIA_00067 (ribonucleotide-diphosphate reductase subunit RNR2): involved in, IEA
